# decreased mitochondrial respiratory chain complex IV assembly

Organism: Schizosaccharomyces pombe
Source: PomBase single-locus phenotype annotations

A cellular process phenotype observed in the vegetative growth phase of the life cycle in which the occurrence of mitochondrial cytochrome c oxidase (respiratory chain complex IV) assembly is decreased.

Genes whose perturbation gives this phenotype (2):
- shy1 (cytochrome c oxidase assembly protein Shy1): shy1delta (deletion, Electrophoretic mobility shift assay data) PMID:39289458
- cob1 (cytochrome b, Cob1 (predicted)): cob1delta (deletion, Other) PMID:22349564

Identifier: FYPO:0007624
Synonyms: decreased mitochondrial cytochrome c oxidase assembly; decreased mitochondrial respiratory chain complex IV assembly during vegetative growth; decreased respiratory chain complex IV assembly
Parent terms: is a abnormal protein-containing complex assembly
